hsa-miR-9-5p (part 1 of 2)
Homo sapiens, DIANA-TarBase v9

Genes raised by the microRNA, by Other, qPCR (1):
- VEGFA (vascular endothelial growth factor A)

Targets supported by CLASH, HITS-CLIP, PAR-CLIP (1):
- QARS1 (glutaminyl-tRNA synthetase 1)

Targets supported by Chimeric fragments (4):
- MIS18A (MIS18 kinetochore protein A)
- MTREX (Mtr4 exosome RNA helicase)
- AKIRIN1 (akirin 1)
- COPS7A (COP9 signalosome subunit 7A)

Targets supported by Chimeric fragments, HITS-CLIP (1):
- CDK5R1 (cyclin dependent kinase 5 regulatory subunit 1)

Targets supported by Chimeric fragments, PAR-CLIP (1):
BCLAF1

Targets supported by HITS-CLIP (456):
A2M, AASDH, ABCC9, ABI2, ACAP2, ADAM22, ADARB1, ADCK2, ADGRB3, ADSS2, AEBP2, AFF4, AGFG1, AGK, AGL, AKAP7, ANO10, ANO3, ANO4, ANXA6, APBA2, ARF6, ARFGEF3, ARFIP1, ARHGAP12,
ARHGAP21, ARHGEF17, ARID3B, ARID4A, ARID4B, ARMC1, ASAH1, ASB7, ASXL3, ATAD2B, ATM, ATOX1, ATP2B1, ATP2B2, ATP6AP2, ATP8A1, ATXN7L1, BAIAP2L1, BHLHE40, BIRC2, BSN, BTBD16, BUD23, C6orf62, CACHD1,
CAMTA1, CBX3, CCNK, CCNT1, CCT4, CD47, CDAN1, CDC14B, CDC73, CDH18, CDH6, CDK5RAP3, CEBPG, CFLAR, CGNL1, CHL1, CHM, CHMP7, CHRM3, CLPB, CMTR1, CNDP1, CNKSR2, CNTLN, CNTN3,
CNTNAP4, COCH, COL4A5, COPB1, CPS1, CPSF4, CSMD1, CUL1, CUL3, CUL5, CYFIP2, DAP, DBNDD2, DCLK1, DCUN1D4, DENND1A, DESI2, DGKE, DIXDC1, DLG1, DLGAP1, DLGAP3, DLGAP5, DLST, DNAJB14,
DNAJC16, DNAJC2, DNER, DNM3, DOCK9, DOK6, DPP8, DPYD, DSCAML1, DYM, DYNLL1, EDEM3, EED, EFEMP1, EFNA5, EHMT1, ELMOD1, EML1, EMP2, ENOX1, ENSG00000214265, ENSG00000254673, ENSG00000256500, ENSG00000260342, ENSG00000273734,
ENSG00000275163, ENSG00000285827, ENSG00000287694, ENSG00000288841, ENSG00000289517, ENSG00000290315, ENSG00000291239, ENSG00000291313, EPB41L2, ERCC6L2, ERG, ERMP1, ESD, ESPN, ETV6, EXOC1, EXOC2, EXOC3, FAHD1, FAM120C, FAM76A, FARP1, FBXL16, FBXO33, FBXW11,
FCHO2, FGD1, FKBP3, FKBP8, FMC1-LUC7L2, FOXO4, FTO, FUBP1, FUT8, GABARAPL1, GABPB1, GABRA1, GALC, GART, GCC2, GDF11, GIGYF2, GLUD1, GOLGA4, GPD2, GRIN2B, GRK4, H1-0, H2AC14, H3-5,
H3C3, H4C1, HABP4, HACD2, HADHB, HDAC4, HEATR5B, HELZ, HEPH, HIBCH, HMGXB3, HNMT, HOOK3, HS3ST5, IDE, IFT172, IL33, INTS10, IPO13, IRAG1, IRF2BP2, ITGA2, ITM2C, ITPK1, ITPKC,
ITPRIPL1, JADE2, JMY, KCNC1, KCNG1, KCNT2, KDM2B, KDM4C, KDM4D, KIAA0319, KIF21A, KIN, KRABD3, KRCC1, L1CAM, LAMA2, LNX1, LOC122539214, LONRF2, LPIN2, LRP1B, LRRC7, LRRCC1, LTV1, LYST,
MACIR, MAG, MAGEE1, MAIP1, MAML3, MAN1A2, MAOB, MAP2, MBD2, MBTD1, MCF2, MED12L, MOXD1, MPI, MREG, MRFAP1, MRPS9, MSH2, MXRA7, MYH10, MYOM1, N4BP2, N4BP2L2, NAB1, NABP1,
NACAD, NALCN, NAPA, NCAM1, NEFL, NETO2, NFIA, NHERF1, NHSL2, NIPA1, NIPSNAP3A, NKTR, NME7, NPAT, NPTX1, NUDT16, NUDT4, NYAP2, OPA1, ORC3, OSBPL11, OXR1, PCDH7, PCGF5, PCLO,
PDCD6IP, PDE8B, PDGFC, PFDN1, PFKM, PGAP4, PGGT1B, PHF2, PHYHIPL, PLCB2, PLEKHA7, PLEKHH1, PMS1, PNRC1, POU3F2, PPIG, PPM1E, PPP2R5E, PRDM8, PRKACB, PRKG2, PRKRA, PRRC2B, PRUNE1, PSMF1,
PTPN12, PTPRD, PUS7, RAB11FIP1, RAB12, RAB21, RAB5A, RALGDS, RBM5, RBMXL1, RCL1, RCOR3, RELN, REPIN1, RGPD1, RGPD4, RIMS2, RNF144A, RNF167, RNF2, ROR1, RORB, RPL6, RPP30, RPS15A,
RSBN1L, RUFY2, RUNX1T1, SALL4, SANBR, SARAF, SCARB2, SCFD1, SCG2, SCN1A, SCN1B, SCN8A, SCRIB, SDC2, SDCCAG8, SEC11A, SEC14L1, SENP2, SESN2, SHB, SLC17A6, SLC24A2, SLC30A9, SLITRK4, SMARCAL1,
SMG6, SMIM17, SMS, SNRNP48, SNURF, SOS1, SP4, SPECC1L-ADORA2A, SPG11, SRBD1, SRP54, ST6GALNAC6-1, STAG1, STAM, STAMBP, STAT4, STAT5B, STOML1, STOX1, STX7, SYN1, SYNJ1, SYNPO2, SYS1-DBNDD2, TANC2,
TATDN3, TBC1D1, TBC1D9B, TCF7L2, TDRKH, TEAD1, TENM1, TENM2, TENT4B, TF, THSD7A, TIPARP, TIPE3, TLCD5, TLE4, TLK1, TMEM132D, TMEM237, TOR3A, TOX4, TRAM1, TRIM9, TRPM3, TSNAX-DISC1, TTC39A,
TTLL7, TTN, TUT4, UBA6, UBE2I, UBE4B, UBP1, UBXN7, UGT8, UNC80, USP27X, USP28, USP32, USP48, USP5, USP51, USP54, UTP14C, UTP15, VASH2, VAV2, VCAN, VCP, VPS13D, VPS35,
VPS45, VPS53, VPS8, VRK1, WASF1, WDR35, XPO4, YPEL3, ZBTB11, ZBTB24, ZC3H8, ZFAND5, ZFY, ZKSCAN2, ZKSCAN8, ZNF134, ZNF18, ZNF189, ZNF326, ZNF337, ZNF367, ZNF556, ZNF568, ZNF572, ZNF616,
ZNF662, ZNF667, ZNF70, ZNF766, ZNF790, ZSCAN29

Targets supported by HITS-CLIP, Luciferase Reporter Assay, PAR-CLIP, Western Blot (1):
- CDH1 (cadherin 1)

Targets supported by HITS-CLIP, Microarrays (11):
ACADSB, COL12A1, LARS1, NBEA, NIBAN1, NMNAT2, SACM1L, SPMIP4, SYNE1, TESK2, VAV3

Targets supported by HITS-CLIP, Microarrays, PAR-CLIP (19):
ACTN1, DYNC1H1, EFNA1, FAT1, FMR1, IPO7, MAP1B, MDM4, NAV1, NCOR2, ONECUT2, SPTBN1, SRRM1, SYAP1, TBPL1, TLNRD1, TSC22D2, UGDH, ZNF407

Targets supported by HITS-CLIP, Microarrays, PAR-CLIP, RNA-Seq (3):
- E2F7 (E2F transcription factor 7)
- EFCAB14 (EF-hand calcium binding domain 14)
- POU2F1 (POU class 2 homeobox 1)

Targets supported by HITS-CLIP, Microarrays, RNA-Seq (10):
CARD19, MAP3K3, NUDT15, TRPM7, SLC25A24, YBX3, PTPRK, RASSF8, GPBP1L1, SRPK1

Targets supported by HITS-CLIP, PAR-CLIP (447):
ABHD2, ACACA, ACOT7, ADAM17, ADGRL1, ADNP, AFDN, AFG3L2, AHDC1, AIMP1, AK1, AMBRA1, AMD1, ANKRD11, ANKRD12, ANLN, ANP32A, AP1G1, APC, ARCN1, ARFGEF1, ARHGAP32, ARHGAP35, ARHGAP5, ARID1A,
ARID2, ARID3A, ARID5B, ARL1, ARPC1A, ASPH, ASXL2, ATP11A, ATP11B, ATP2B4, ATRX, ATXN1L, B3GNT2, BAG4, BAHD1, BAZ1B, BBX, BCL2L11, BCOR, BEND3, BPTF, BRD4, BROX, BRWD3, BTBD3,
BTF3, C5orf24, CALCOCO2, CALU, CAND1, CAPRIN1, CARMIL2, CASK, CCDC88A, CCNT2, CCT3, CCT5, CD44, CDC42BPB, CDK13, CENPC, CEP120, CEP350, CHD8, CHD9, CKAP5, CLIP1, CMYA5, CNOT4, COPS4,
CPD, CPSF6, CSDE1, CSE1L, DCBLD2, DCP1B, DCP2, DDI2, DDX3X, DDX6, DENND1B, DEPDC7, DHX40, DIAPH3, DIS3, DLG5, DNAJB1, DNM2, DOCK5, DOP1A, DR1, DST, DUSP11, DUSP6, DYRK1A,
ECPAS, EDRF1, EEA1, EIF1B, EIF4G2, EIF4G3, ELOVL5, EMSY, ENDOD1, ENY2, EP400, EPB41, EPB41L1, EPM2AIP1, ERBIN, ETV5, FAM120A, FARSB, FBXO21, FER, FHIP1A, FILIP1, FKBP4, FLNC, FOXJ2,
FOXJ3, FOXN2, FRYL, FTSJ3, FYCO1, FYN, G3BP1, GARS1, GBF1, GIGYF1, GLCCI1, GNA13, GNAI3, GNAS, GPBP1, GREB1, GTF2IRD1, GTF3C1, GXYLT1, H1-4, H3-3B, HADHA, HCFC1, HECTD4, HERC1,
HIF1A, HINT3, HIPK1, HIPK3, HMGA2, HMGB2, HMOX2, HNRNPH2, HS6ST2, HSP90AB1, HSP90B1, HSPA8, HSPD1, HYCC2, ICMT, IGF1R, IGF2BP2, IKZF5, INO80, IP6K1, ITGA6, ITM2B, KANSL1L, KAT6B, KCNMA1,
KCNN2, KCTD3, KDM6A, KLF11, KLHDC10, KLHL15, KLHL18, KMT2A, KMT2C, KNTC1, KPNA1, LNPK, LRRC8A, LTAP1, LUC7L2, LZTS2, MACF1, MAEA, MAP4K4, MAPK8, MAPKAPK5, MAPRE1, MARCKS, MCFD2, MCM3,
MCM6, MCMBP, MDN1, MED10, MFAP1, MGAT4A, MIMS1, MKNK2, MLLT10, MMS22L, MPDZ, MRPL58, MSI2, MT-CYB, MTDH, MTF2, MYCBP2, MYL12A, MYOF, NALF2, NCAPD2, NCBP3, NCOA3, NCOA6, NCOR1,
NEK9, NF1, NFIL3, NFX1, NFYB, NOLC1, NR3C1, NRIP1, NRP1, NSD3, NUP153, NUTF2, OAZ1, OGA, OGDH, OGFOD1, PABPC1, PAFAH1B2, PAIP2B, PAK4, PALM2AKAP2, PAM, PCF11, PCNX1, PDCD4,
PDHX, PDS5A, PEAK1, PFKP, PGRMC2, PHAF1, PHAX, PHIP, PHLDB2, PI4KB, PICALM, PJA2, PKN2, PLXNA1, PNN, POLDIP3, POLR3A, POP4, PPM1A, PPM1G, PPTC7, PRKAR1A, PRMT5, PRR14L, PRRC2A,
PRRC2C, PSMB1, PSMC2, PSPC1, PTBP1, PTBP2, PTK2, PTPRG, PURA, PURB, QSER1, RAB6B, RAB8A, RAF1, RALBP1, RANBP2, RAPGEF1, RB1CC1, RBBP6, RBM12, RBM26, RC3H1, RDH11, REV3L, RFX5,
RFX7, RGS3, RHOA, RIOK3, RMND5A, RNF13, RNF145, RNF20, RO60, RPN1, RPN2, RREB1, RUVBL1, RYBP, SALL2, SAMD4A, SBNO2, SEC23A, SEC24A, SEC24D, SEH1L, SEL1L, SENP1, SERPINH1, SET,
SETD2, SETD5, SF3B3, SIN3A, SINHCAF, SIX4, SLAIN2, SLC12A2, SMC2, SMC3, SMC4, SMC5, SMCHD1, SMG7, SMNDC1, SMOC2, SNAP29, SND1, SNRNP200, SNX5, SOS2, SPECC1L, SPEN, SPOCK1, SPTAN1,
SPTLC2, SRRM2, SS18, SSH2, STARD13, STC1, STK4, STRN, STT3A, SUCO, SUN1, SUPT20H, SUPT6H, SYNCRIP, SYPL1, SYT1, TAB3, TANC1, TAOK1, TAX1BP1, TBCEL, TBR1, TBX3, TEX10, THOP1,
THRAP3, TLE3, TLE5, TLN1, TMED10, TNIK, TNRC6C, TOGARAM1, TOMM70, TOP2A, TP53BP1, TPR, TRA2B, TRIM37, TRIO, TRIP12, TSNAX, TXNRD1, TYMS, UBE2N, UBE2O, UBE2R2, UBE2Z, UBR2, UBR5,
UBXN4, UFL1, UGGT1, UPF2, UPF3B, USP1, USP24, USP31, USP34, USP37, VKORC1L1, VPS4B, WAC, WASL, WDR6, WNK1, XPC, XPO7, XRCC5, YEATS2, YTHDF3, ZBED6, ZBTB34, ZBTB7A, ZC3H13,
ZC3H14, ZC3H15, ZCCHC10, ZCCHC14, ZDHHC20, ZFX, ZNF107, ZNF146, ZNF182, ZNF436, ZNF462, ZNF507, ZNF543, ZNF608, ZNF638, ZNF652, ZNF654, ZNF655, ZNF75A, ZNF805, ZNFX1, ZZZ3

Targets supported by HITS-CLIP, PAR-CLIP, RNA-Seq (20):
ANKRD52, ARFGEF2, ARMCX2, ATF7, CHRAC1, FOXP4, MBNL1, MOB1A, MRPS15, MTHFD2, MYO1C, PALLD, PBRM1, PTBP3, SCYL2, SHKBP1, UBE2K, UTRN, WASF2, ZBTB20

Targets supported by HITS-CLIP, PAR-CLIP, qCLASH (4):
RSBN1, ONECUT3, ACIN1, AKAP12

Targets supported by HITS-CLIP, RNA-Seq (29):
ABCA1 ADCY6 ARHGEF3 ATF1 BMERB1 CAPRIN2 CPLANE1 DNAJC21 ECHDC1 FRMD6 GLS JPH1 LIFR MICALL1 MIGA1 MYOCD NXPE3 P3H1 PDE3B PTPN13 RCAN3 SIK2 SLC26A2 TC2N TMEM87B
TNS1 TRIM2 VAMP3 ZBTB41

Targets supported by HITS-CLIP, Western Blot, qPCR (1):
- SIRT1 (sirtuin 1)

Targets supported by HITS-CLIP, qCLASH (1):
- ROCK1 (Rho associated coiled-coil containing protein kinase 1)

Targets supported by Immunohistochemistry, Luciferase Reporter Assay, PAR-CLIP, Western Blot, qPCR (1):
CCND1

Targets supported by Immunohistochemistry, Luciferase Reporter Assay, RNA-Seq, Western Blot, qPCR (1):
ETS1

Targets supported by Immunohistochemistry, Western Blot, qPCR (1):
- MMP9 (matrix metallopeptidase 9)

Targets supported by Luciferase Reporter Assay (1):
BACE1

Targets supported by Luciferase Reporter Assay, Microarrays, PAR-CLIP, Western Blot (1):
- NFKB1 (nuclear factor kappa B subunit 1)

Targets supported by Luciferase Reporter Assay, PAR-CLIP (2):
PRDM1 SOCS5

Targets supported by Luciferase Reporter Assay, PAR-CLIP, Western Blot, qPCR (1):
STMN1

Targets supported by Microarrays (109):
SLC12A3 RHOV HDHD2 MAGEA2B KRT17 HTR3A EOGT HOXC12 AVIL CCNDBP1 FRMD4A AKR1B10 RYR2 CMTR2 RBFOX2 NFATC3 PDZK1 CERS4 SLC35E2A AUH PRG4 NKX2-2 KCNQ1 IFRD2 CCDC152
JDP2 LRRTM1 SPI1 CA13 IGF2R CYP39A1 SLC22A3 F2 MCC CIMAP1C SPAG9 TAGLN GNAT2 RPL39L PLEKHB1 ATL1 LPXN TBC1D9 SLC7A2 UBE2E2 TTC7B DNMT3L SLC35G1 DNAJC13 IDS
SLC22A5 GTPBP3 DAB2 SLC25A30 SMARCA1 WNT6 CSPG4 SPIN4 ANKRD40CL MYF6 SUMF2 GSE1 CALML5 ATP6V1C2 DDHD2 ADGRA2 PIGP SPON2 COL4A4 HLA-A CCL19 ANXA8L1 OPTN NR6A1 MYLK
CUEDC1 ELF3 ZNF124 TGM1 KCNJ15 COL6A5 RABGAP1 KIF1B GIP MORF4L1 SIX5 EEF2K ZRANB2 CMTM2 STK3 IREB2 TUFT1 PLCB4 NRIP3 SERAC1 SLC66A3 MN1 BIK TCL1B SLC2A5
KLRC1 UHRF1 KLRK1 SLC30A4 GCH1 KLF5 WNT8A SEC23IP ATG10

Targets supported by Microarrays, PAR-CLIP (35):
- ALDH1A3 (aldehyde dehydrogenase 1 family member A3)
- CDH3 (cadherin 3)
- CLASP1 (cytoplasmic linker associated protein 1)
- CREB3L2 (cAMP responsive element binding protein 3 like 2)
- CXXC5 (CXXC finger protein 5)
- DMXL1 (Dmx like 1)
- DSP (desmoplakin)
- FERMT2 (FERM domain containing kindlin 2)
- FLNB (filamin B)
- FNBP1 (formin binding protein 1)
- FRMD4B (FERM domain containing 4B)
- HERC2 (HECT and RLD domain containing E3 ubiquitin protein ligase 2)
- HUWE1 (HECT, UBA and WWE domain containing E3 ubiquitin protein ligase 1)
- IDH3A (isocitrate dehydrogenase (NAD(+)) 3 catalytic subunit alpha)
- KRT19 (keratin 19)
- LMNA (lamin A/C)
- LRP1 (LDL receptor related protein 1)
- MYH9 (myosin heavy chain 9)
- NCSTN (nicastrin)
- NIN (ninein)
- OLR1 (oxidized low density lipoprotein receptor 1)
- PELP1 (proline, glutamate and leucine rich protein 1)
- PIGB (phosphatidylinositol glycan anchor biosynthesis class B)
- PLPP1 (phospholipid phosphatase 1)
- POGZ (pogo transposable element derived with ZNF domain)
- PPP4R2 (protein phosphatase 4 regulatory subunit 2)
- PRKD3 (protein kinase D3)
- PRKDC (protein kinase, DNA-activated, catalytic subunit)
- REEP1 (receptor accessory protein 1)
- SIK1 (salt inducible kinase 1)
- SYNE2 (spectrin repeat containing nuclear envelope protein 2)
- TENT5A (terminal nucleotidyltransferase 5A)
- TRRAP (transformation/transcription domain associated protein)
- UBR4 (ubiquitin protein ligase E3 component n-recognin 4)
- ZFHX3 (zinc finger homeobox 3)

Targets supported by Microarrays, PAR-CLIP, RNA-Seq (26):
AFF1, APBB2, ARL6IP1, CAPZA1, CCNG1, CERS2, DUS1L, EPPK1, FOXN3, FSTL1, JPT2, MRS2, MRTFB, MTX3, P4HA2, PARP16, RCC2, SHC1, SNTB2, SUDS3, TES, TMEM109, UHMK1, VCL, ZBED3,
ZFAND1

Targets supported by Microarrays, PAR-CLIP, qCLASH (2):
EP300, SLC50A1

Targets supported by Microarrays, RNA-Seq (29):
- ABCC1 (ATP binding cassette subfamily C member 1 (ABCC1 blood group))
- ARHGEF10 (Rho guanine nucleotide exchange factor 10)
- ARPC5 (actin related protein 2/3 complex subunit 5)
- ATP11C (ATPase phospholipid transporting 11C (ATP11C blood group))
- ATP7A (ATPase copper transporting alpha)
- CDKN1C (cyclin dependent kinase inhibitor 1C)
- CYP1B1 (cytochrome P450 family 1 subfamily B member 1)
- ESYT1 (extended synaptotagmin 1)
- FBN2 (fibrillin 2)
- FERMT1 (FERM domain containing kindlin 1)
- FSTL3 (follistatin like 3)
- HPS5 (HPS5 biogenesis of lysosomal organelles complex 2 subunit 2)
- LDLRAP1 (low density lipoprotein receptor adaptor protein 1)
- LPP (LIM domain containing preferred translocation partner in lipoma)
- MTR (5-methyltetrahydrofolate-homocysteine methyltransferase)
- NEDD4 (NEDD4 E3 ubiquitin protein ligase)
- PARPBP (PARP1 binding protein)
- PDGFRB (platelet derived growth factor receptor beta)
- PXDN (peroxidasin)
- RAB34 (RAB34, member RAS oncogene family)
- SACK1B (scaffolding CK1 anchoring protein B)
- SDC1 (syndecan 1)
- SH3D19 (SH3 domain containing 19)
- SKIC3 (SKI3 subunit of superkiller complex)
- SLC39A14 (solute carrier family 39 member 14)
- SNAI2 (snail family transcriptional repressor 2)
- SNX7 (sorting nexin 7)
- SYNJ2BP (synaptojanin 2 binding protein)
- TRIM29 (tripartite motif containing 29)

Targets supported by PAR-CLIP (3060):
LMO7, DAZAP1, BCL9, WNT7B, APOBEC3D, CDC5L, PSMB6, GON4L, NSMCE3, EPHA2, R3HDM4, CNTNAP1, NACA, FLRT2, NUS1, KCTD1, ZNF37A, PIAS2, BBS10, IGHMBP2, ALMS1, GTPBP2, WRNIP1, RAB5IF, ZHX2,
PCMT1, CACNB3, AOC3, DTD2, H2AC16, CCDC85C, BCORL1, SNRPD2, PIAS1, CNIH1, CDC27, TPGS2, CBX5, C11orf24, ANP32B, TTC3, NACC2, U2AF2, BPNT2, MTCL2, UNC119B, RAB23, MPZL1, RMP24, CNOT6,
THAP7, EIF4H, NUP160, TPRA1, ZFP91, USF1, HASPIN, ZNF777, ELOB, PTCH2, POR, UAP1, NF2, RLIM, ENSG00000282988, XPNPEP3, CLINT1, CFAP418, RXRA, SMARCD1, SAT1, MDC1, ZNF646, ZNF282, RBM19,
GOLGA2, DMAC1, XAF1, CPSF7, GPR161, TSPAN2, YIPF5, ZNF148, MRPL49, LCOR, HNRNPA3, PPIL1, RGL2, USP46, DAZAP2, HYPK, ARNT, PDE1A, SLC16A6, MYO10, SNU13, ARHGAP31, SECTM1, PSME4, RBM39,
RCN2, YARS2, PSTPIP2, TOB1, ESRP2, NAA15, PLCE1, USP25, PLCD4, STK26, LMBR1, CDK3, ZNF268, SRF, PDXK, ATP5PD, ZNF410, AGPAT2, PPP1R16A, IPO4, CNKSR3, HM13, ZNF701, CKAP2, PRPF8,
CCNA2, ZFP36L2, SRSF10, WARS1, SHROOM3, CSTF1, MAP2K3, WIZ, EI24, PLTP, NFE2L2, AAK1, RAB3B, GPCPD1, GNL2, IMPDH1, ZNF43, TBCA, RFK, OAT, MYL9, GPATCH2, CCDC88C, CEBPZ, AFTPH,
SMURF2, CBLL1, MEX3A, DNAJA1, STIP1, SUSD6, TMEM33, ZNF264, LATS1, MR1, THOC2, SLC7A14, ARPC2, SIPA1L1, PDP2, BRAP, SARM1, PSMD8, ANKRD27, KDELR2, H3C14, CARM1, HYOU1, RPP14, COX6B1,
WSB2, SYNRG, CNNM4, RRP12, ELMO2, MYH11, NTPCR, MDH1, ZNF7, MSL1, DDX55, SYDE1, PRICKLE4, BLTP2, ETFA, CEP192, MAPK6, STMN3, GORASP1, ZNF341, MTNAP1, ORMDL1, TCP1, CD82, RPA1,
ENSG00000254692, SESN3, PCNA, GGA1, MEST, CYSTM1, CLTC, CLMN, TLN2, CLDN1, SKI, PAK2, DUSP7, KDM4A, SPATA13, USP21, GATA2, PEG10, SPAG1, CEP95, PTPRA, GMPPB, LAMA5, WNT16, GNL3L,
TMCC1, TOP2B, HMCES, METRNL, NPTN, HMG20B, ADO, SYT7, ZNF32, PCDH19, ATG12, RPL37, ATP6V1E1, PRNP, ACSL3, SLTM, KCNK15, NUDCD2, GOLGA7, SERF1B, PPRC1, BLTP3A, METTL6, UBN2, ZBTB37,
NUDT5, BTBD2, MGAT1, PRMT6, MON1B, AP3B1, PIGS, MS4A1, FGD6, TPBG, EXPH5, USP22, NEDD9, FAM193A, ZNF24, SYNJ2, SRPRA, EFTUD2, MYD88, WDR33, EPRS1, DHRS2, MIER3, POLR1G, DDX17,
MPRIP, MTERF3, WDTC1, ADAM10, CEP97, OTUB2, PCNP, CBX4, SMAP1, TP53INP2, POP7, SMARCC1, C1orf50, SH3BP4, CRAMP1, B4GALT2, SRC, GPAA1, PTK7, ELOVL1, CLTB, LAT2, UBR7, ENSG00000263020, SEMA4D,
GNPDA1, SEPHS1, TRAPPC1, ZNF394, SUPT16H, TP53BP2, ARIH1, CSRNP2, SP1, SNX25, MAP7D1, SLC26A11, FZD8, OSER1, EDEM1, ZNF324, SSU72, MSN, RPS12, NOD2, MYO18B, RAI14, CNTROB, ANKFY1, GALK2,
ARHGEF12, UGT2B28, PDP1, TUBA1C, PANK1, ATF7IP, GCN1, MORF4L2, TSKU, HSPA1A, PAGR1, ABCF1, DMTF1, CD68, TUSC2, QKI, FRS2, ABCD3, AP2M1, PAK1, SLC4A7, NR1D2, PANK4, DOK4, SERF2,
SIRT2, RDX, PYM1, GNAI2, RGS2, TRAM2, ISCU, RIMOC1, KHDC1, NIBAN2, NCOA7, PPP2R2A, AKAP13, NUCB1, NFKBIA, EIF1AD, IFRD1, CHMP3, ANAPC10, SAT2, ZBTB39, SMAD5, MRPS33, NUMB, RIPK2,
MYRF, ELOC, TOP1, RNF40, UBE2D1, NOP10, BICRA, RRBP1, NDUFA7, GPX4, AGFG2, ZDHHC6, SLC44A1, NOP14, MED12, CHMP5, OSTF1, KCTD20, CHIC2, SSRP1, GJC1, ARHGAP10, GALNT2, FAM171A2, DAXX,
TBC1D2, B4GALT5, SLC25A44, SLC35F6, MDM2, RPL4, TRIM47, IQGAP1, FGFRL1, TSC1, COMMD1, C9orf78, NPLOC4, DNHD1, PNPLA2, TXNDC5, RNF44, CETN3, NDUFB10, RRP1B, NOPCHAP1, UBE2G1, GRPEL2, MGAT5B, RSF1,
ID3, NUP58, FIGNL1, KDSR, RPL5, KIAA0232, MAML1, CCNI, PPIL3, RTF2, OSBPL9, ESCO2, AKAP10, GPC1, SMURF1, PIK3R2, SPART, RPS16, PPP1R14C, BET1L, BRD8, TXNL1, TK1, KDM2A, LRPAP1,
RANBP1, SENP6, RTRAF, RICTOR, CPEB4, RNF19B, NCK2, MMADHC, PTPDC1, ENSA, KYAT1, SIGIRR, PEX5, RPS8, ZWILCH, MXD1, GMPS, TRIP6, KICS2, ZNF267, WDR43, ZNF710, RALGAPA2, EIF5A2, MAP1LC3B2,
VPS36, PSMA5, CCNB2, ACTN4, TRIM8, PHLDA1, RAB33B, ITGB1, NFE2L1, DNAJC14, ZNF275, ANXA11, YPEL2, LHX2, FAM111A, ARHGAP17, DDX21, MRPL19, USP12, NAA50, TRAF7, SLC25A39, FXR2, SPINT1, KLHL28,
SETD1A, PFAS, HARBI1, HCRTR1, CAVIN1, FBXW2, PALM2, FAABTP, TNKS, MYO9A, TMEM192, RPRD1B, DPF2, BCL2L2, GOLPH3, SOX4, ERN1, GRPEL1, HTATSF1, NR2F1, ASCC1, RPS6KA2, TBC1D15, ARHGEF26, VDR,
AP1M1, DNASE1L1, IRF2BPL, BICDL1, EIF2AK2, LOC128125822, SELENOI, CFAP298, GET3, GPATCH11, PDK3, LYPLAL1, ARRDC3, MTG2, NME1-NME2, SACS, SNX1, PMF1, UBE2G2, PANK2, SKA1, TAB2, BYSL, POLG, PPP3CA,
ATP10A, SF3A3, EIF1AX, CTDSP2, RBM46, P4HA1, LARP1, KIDINS220, BAIAP2L2, GIT2, TEX30, CLUH, HSP90AA1, SPATS2, GLA, ZCCHC8, PSMG4, TMEM248, TAPBP, COMMD9, MCRS1, APAF1, PLCH1, GEMIN4, OCLN,
SUGP2, CCDC137, NUCKS1, INTS3, STX18, RIF1, CAPZB, MLYCD, CKB, SCD, CIZ1, POLD1, KPNA4, KIAA1217, NLGN2, IKZF4, AKAP11, CSNK2A3, CLK3, KRAS, RC3H2, ARK2N, HSPA9, PDCD10, ARHGAP19,
PDPR, VPS72, PLXNB2, PPP1CA, H2BC26, BTBD1, TARS1, POLI, MBD4, RNF213, CCR7, TUBB4B, ATL2, SAFB2, SKP2, CCDC47, BCL7B, PPP4R3A, NDRG4, IPPK, MAP3K14, FEN1, RPAP2, UMPS, DNAL4,
GSPT1, PDIA6, KIF18B, NUMA1, GBP2, SWT1, WDR83, BIN1, NSUN4, INO80D, SAMD8, LDHA, FEM1A, ENSG00000267748, ACOT9, ZNF771, SEMA4B, BCL7C, TNC, PRKAB1, SAE1, LDB1, PHPT1, DPH1, DHX37,
ZFAND3, ADGRL3, HBP1, P2RY10, XPOT, PLCB3, CNST, CLU, PHACTR4, PRKAG1, RPS11, EPS15, NUAK1, PPP1R15B, WRAP53, PPARGC1B, GLT8D1, GHITM, DDIT4, FGR, SLC38A2, ASNS, ANO2, PPARD, STARD7,
PSAP, RNF38, MSANTD2, SNX19, PNPLA8, CNN3, TATDN2, CKS2, SH3BP5, ARB2A, BACE2, CCNE2, RAP2C, RPS19, SLC44A4, CDK6, SRCAP, CFAP47, CACUL1, PHRF1, NUP88, P4HB, DDX5, RTKN, SBDS,
EBAG9, ZDHHC7, DNTTIP2, CYLD, KSR1, SRP72, CLK1, TUBA1A, LOC112694756, MBOAT7, RNPS1, SUMO3, RTL8A, RPS3, HIVEP1, KYAT3, CCDC14, SPG21, KREMEN1, ATG9A, KCTD2, ABCA2, DLAT, DBI, ABHD3,
SH3RF1, FOXA1, KLHL11, SUPT7L, TFG, KDM5B, CCDC117, ZNF532, GOLM1, ANXA4, NIF3L1, HAT1, PDCL, HOOK1, UQCC1, TNRC18, MED24, ZNF730, TRIB1, FBXO25, DNAJC6, DNMT1, CKAP2L, AP2S1, ZBTB25,
TNRC6B, AKAP9, TROAP, ALKBH5, MIER2, SNX10, RUVBL2, EIF4A1, RAD54B, CENPM, DHX38, USF3, CEP20, SRSF5, CASZ1, MCM5, SGK1, RPS23, LUZP1, MCM2, ZNF101, SNTB1, OGT, ZC3H7B, MAST1,
APEX1, WDR44, YY1, YLPM1, DYNC1LI1, C11orf68, WFS1, SFT2D2, H2BC8, RER1, AARS1, GARRE1, PPP1R9B, TMEM184A, CCDC183, URGCP, ACTR3, USP15, FUCA1, RBM42, NRDE2, BMI1, PLP2, UBA1, IRF6,
CHD3, HNRNPM, DDX46, ZNF703, LSM14B, ZFP30, DUSP10, WDFY3, TIMP2, CHRD, RELCH, ZNF451, ZC3H18, NR2C2, CYB5R4, FAM53C, TMEM64, PHB2, ACVR2B, MKKS, AUNIP, H1-5, INIP, NAA30, CDC42EP1,
UPF1, LDHB, CTPS1, UBE2C, ZMYM4, RHBDF1, PARP12, CDC37, TRAFD1, VPS35L, CFAP20, MECP2, ATP6V1A, EZR, POLR1B, CHMP4B, RPL8, SNX9, SURF6, SEPTIN6, H1-10, CCDC86, GINS2, CNNM3, MAP2K2,
BZW1, TCERG1, NEURL4, TANGO2, HDLBP, PSMB7, ZNF823, COTL1, KANK1, NUP205, SMG8, RRAS2, CBLN2, CDC25B, NRBP1, ATOSB, EID1, TUBGCP3, SMARCB1, SEPHS2, RAB8B, CSRP1, GALNT3, EXOSC10, PPP5C,
ITPRID2, APOL6, SPRED1, CRLF1, TJP2, ZMYM3, CHD5, H2AC17, CBFA2T3, PPWD1, CTNNB1, ANKS6, OCEL1, ATP1A3, SSX2IP, KCNH6, NDC80, GOLIM4, LRRN1, COL6A2, MLEC, SPDL1, CHP1, FEM1B, CLCF1,
L3MBTL3, RASGRF2, BCAR1, CDC16, ADGRG6, DHX16, ADISSP, C2orf76, NCOA5, PANX2, FECH, TTC1, NDUFAF6, DPYSL5, TMEM170B, MED13L, RANBP10, ARHGAP42, ADAM15, TRMT112, XBP1, UBE2E1, CNNM2, CCNY, UCKL1,
UCK2, TNPO1, NSUN3, PATL1, SEL1L3, BUD13, FSCN1, HSPA4L, DFFA, RRM2, SAP18, CHPF, SYT4, URM1, ERH, NFATC2IP, REXO1, CNOT3, H1-2, COPB2, TRIB3, PRP4K, PRKCSH, CILK1, NKD1,
LINS1, DCAF5, FMN2, DOCK7, PFDN2, MMUT, SMTN, ZRANB1, MIIP, PAFAH1B3, H2AC11, DMXL2, AKAP8L, SRGAP1, EPOP, LNPEP, M6PR, PLAG1, MRPS26, BTBD7, E2F1, PSMD2, CDX2, ETF1, ACLY,
MAST2, PHACTR2, PSMD3, ALDH3A2, LARP4, PDCD11, ZNF567, KLHL26, ZFAT, ZHX3, SMCR8, OTX1, AP2A1, PSME3, CIB2, TJP1, SIK3, THUMPD3, SPTSSA, TARDBP, FBRS, TUBB, C22orf46P, PSEN1, MTRR,
YOD1, RNF229, FBXL3, METTL21A, SHANK2, ZNF706, ATP5F1D, RPS6KB2, ENO1, CRCP, ARMC8, TULP4, NONO, RETSAT, TMEM11, CYCS, ANTXR1, DCTD, AZI2, TEX261, PPP4R3B, RFWD3, SOCS4, H2BC9, GNPTAB,
MICAL3, NT5DC2, DCTN4, IGSF10, CDC25A, GALNT5, TMUB1, PCBP2, MINDY2, KAT7, MT-ATP8, PPP1R13L, WSB1, SUOX, MAPRE2, NHEJ1, FANCA, IFFO2, TMCO1, CACNB2, IRF2, MFN1, AJM1, WDR74, HNRNPCL1,
MDGA2, RNASEH1, ANKRD17, SH3KBP1, CC2D1A, ZNF592, PBDC1, RGS1, TRAPPC10, ZBED4, ARF5, TNR, ENSG00000286268, REPS1, ANKIB1, NUDT3, SPINT2, IFI44L, MRPL27, CHPT1, MED28, GGA3, SUZ12, MAP3K1, HJURP,
TGFBRAP1, EIF3A, ZFPL1, NME1, AGO1, FAR1, ZFP64, MAGOH, KGD4, CHMP1A, NLE1, EAF1, FAM222B, EIF3M, CASC3, SF3B1, MPP3, PHC2, PRKCA, C8orf76, HINFP, GALNT1, CAD, DNAJA3, KIF13B,
WBP1L, TPM3, DCBLD1, PRDM16, ZNF207, CABLES1, PYGL, COP1, ZNF511, HS3ST3B1, BEST1, ZBTB21, TWIST1, MNT, LGALS8, ACTR5, GAS2L1, ATXN1, NRAS, RBM47, EIF2B4, H2BC5, EIF1, FMNL2, ANKRD28,
RPS6KA4, IRS1, ZNF180, GPATCH1, TMEM245, PARP1, HSPG2, UBTF, CHD2, TAF4, CARS1, ATP6V0E1, PDE4A, MTA2, KMT5B, EIF3L, GTF2F1, UTP3, CUTC, PEDS1-UBE2V1, IPO5, ZER1, VAT1, ERLEC1, KNSTRN
